Set: TG(20:4(8Z,11Z,14Z,17Z)/20:1(11Z)/o-18:0)
Species: Homo sapiens
Database: Harmonizome dataset HMDB Metabolites of Enzymes
Link: http://www.hmdb.ca/metabolites/HMDB55595
Set type: metabolite
Association: protein-metabolite associations by manual literature curation
Measurement: association by literature curation

Genes (34):
MTTP, LIPE, MGLL, APOA4, PNPLA4, PNPLA3, CEL, APOE, APOA1, LPL, PNLIPRP2, CPT1B, PNLIPRP1, LIPF, LIPC, MOGAT3, APOC3, CPT1A, P4HB, PNLIP, LIPG, MOGAT2, CPT2, DGAT2, CES1,
CETP, CD36, APOA5, MOGAT1, SLC27A1, PLB1, LIPA, DGAT1, APOB
